# aminoacyl-tRNA synthetase multienzyme complex

Organism: Danio rerio
Source: Gene Ontology annotations
Aspect: cellular component
Evidence codes: IBA biological aspect of ancestor; IEA electronic annotation

A multienzyme complex found in all multicellular eukaryotes composed of eight proteins with aminoacyl-tRNA synthetase activities (abbreviated as: ArgRS, AspRS, GluProRS, GlnRS, IleRS, LeuRS, LysRS, MetRS where RS is the enzyme, preceded by the amino acid it uses as a substrate) as well as three non-synthetase proteins (p43, p38, and p18) with diverse functions. Several of these subunits are known dimers, so the total polypeptide count in the multisynthetase complex is at least fifteen. All of the enzymes in this assembly catalyze the same reaction, the covalent attachment of an amino acid to either the 2'- or 3'-hydroxyl of the 3'-terminal adenosine of tRNA, but using different substrates.

Genes annotated directly (4):
- eef1e1 (eukaryotic translation elongation factor 1 epsilon 1): part of, IEA; IBA
- eprs1 (glutamyl-prolyl-tRNA synthetase 1): part of, IBA; IEA
- mars1 (methionyl-tRNA synthetase 1): part of, IEA
- qars1 (glutaminyl-tRNA synthetase 1): part of, IEA

Identifier: GO:0017101
Synonyms: aminoacyl-tRNA synthetase complex; multisynthetase complex
Parent terms: is a intracellular protein-containing complex; is a catalytic complex
